# ketohexokinase activity (GO:0004454)

Organism: Homo sapiens
Source: miEAA, GO Annotations indirect mature

microRNAs (2):
hsa-miR-26b-5p hsa-miR-375-3p
